GARCINOL
Homo sapiens, Probes & Drugs

Targets (5):
- STAT1 (signal transducer and activator of transcription 1): biochemical pActivity 4.77
- EP300 (EP300 lysine acetyltransferase): biochemical pActivity 5.31; cellular pActivity 5.16
- KAT2A (lysine acetyltransferase 2A): biochemical pActivity 5.58
- RTT109: biochemical pActivity 5.18
- KAT2B (lysine acetyltransferase 2B): biochemical pActivity 5.22; cellular pActivity 5.3
